# muscle cell of adult prothoracic leg muscle

Organism: Drosophila melanogaster
Source: Alliance of Genome Resources curated wild-type expression

Muscle cell that is part of a adult prothoracic leg muscle.

Genes expressed here (1):
- dsx (doublesex): (adult stage, in situ reporter) PMID:24991959

Further genes annotated to more specific terms (7):
- Csp (Cysteine string protein)
- dlg1 (discs large 1)
- Fas2 (Fasciclin 2)
- GluRIIA (Glutamate receptor IIA)
- Pak (p21-activated kinase)
- Sh (Shaker)
- Syt1 (Synaptotagmin 1)

Identifier: FBbt:00003343
Synonyms: skeletal muscle cell of prothoracic leg
Parent terms: is a somatic muscle cell of prothorax; is a muscle cell of adult leg muscle; part of adult prothoracic leg muscle
Child terms with annotated genes: muscle cell of prothoracic sternal anterior rotator muscle 31 (6); muscle cell of prothoracic sternal adductor muscle 33 (6)
